# Infantile-onset pulmonary alveolar proteinosis-hypogammaglobulinemia ORPHA:572428

Organism: Homo sapiens
Source: Enrichr library Orphanet Augmented 2021
Set type: genes associated with a disease
Resource: http://www.orphadata.org/

Genes (101):
ACSL5 APOL1 APOL3 APOL6 ARHGDIB B2M BCL2A1 BIRC3 BTN3A2 BTN3A3 CARD16 CASP1 CASP4 CCL5 CCR1 CD86 CTSS CXCL10 CYTH4 DAPP1 DDX60 DDX60L DENND2D DHX58 DTX3L
EPSTI1 FGD2 FYB1 GBP1 GBP2 GBP3 GBP4 GBP5 GIMAP2 HERC6 HSH2D IFI30 IFI35 IFI44 IFI44L IFI6 IFIH1 IFIT2 IFIT3 IL10RB IL1RN IL2RG IRF1 IRF2 IRF5
IRF9 ISG20 ITGB2 LGALS9 LSP1 MLKL MR1 MVP MX1 MX2 NCF2 NCF4 NLRC5 NMI OAS1 OAS2 OAS3 OASL PARP12 PARP14 PARP9 PHF11 PLAAT4 PSD4 PSMB8
PSMB9 PTAFR RIGI RIPK3 RSAD2 RTP4 SAMD9 SAMD9L SHFL SLAMF7 SP100 SP110 SP140L SQOR TAP1 TAPBP TAPBPL TLR1 TNFRSF14 TNFSF10 TRIM34 TRIM38 TYMP UBA7 VNN2
XAF1
